Relations of Homo sapiens ATP5F1A in curated interaction databases, through Pathway Commons

ATP5F1A interacts with A2M (IntAct) [PMID 17174955]; AAR2 (BioGRID) [PMID 28515276]; AARS2 (BioGRID) [PMID 34079125]; ABCA2 (BioGRID) [PMID 33961781]; ABCC1 (BioGRID) [PMID 22188235]; ACAD9 (IntAct/DIP) [PMID 21525932, 23260140]; ACE2 (BioGRID) [PMID 36057605]; ACKR3 (IntAct/BioGRID) [PMID 26186194, 26496610, 28514442, 33961781]; ACO2 (BioGRID) [PMID 27684187]; ACOT7 (BioGRID) [PMID 27499296]; ACTB (IntAct/BioGRID) [PMID 15047060, 17174955, 31536960]; ACTC1 (BioGRID) [PMID 30890647]; ADRB2 (BioGRID) [PMID 23798571]; AFG3L2 (BioGRID) [PMID 26344197]; AGPS (BioGRID) [PMID 31536960]; AGR2 (BioGRID) [PMID 30575818]; AHCY (BioGRID) [PMID 35831314]; AIFM1 (IntAct/BioGRID) [PMID 29568061]; AIMP1 (HPRD) [PMID 11741979]; AIMP2 (BioGRID) [PMID 31792442, 35546148]; AIRE (IntAct) [PMID 35914814]; ALPP (IntAct) [PMID 17174955]; ANG (IntAct) [PMID 28777577]; ANLN (BioGRID) [PMID 31586073]; ANXA1 (IntAct) [PMID 15047060].
ATP5F1A interacts with ANXA2 (IntAct) [PMID 15047060]; ANXA6 (IntAct) [PMID 15047060]; APEX1 (BioGRID) [PMID 28986522]; APOD (IntAct) [PMID 17174955]; APOE (BioGRID) [PMID 31536960]; APP (IntAct/BioGRID) [PMID 21832049, 30664241]; AR (BioGRID) [PMID 32814769]; ARHGAP24 (BioGRID) [PMID 36168627]; ARL10 (BioGRID) [PMID 35844135]; ARL8B (IntAct) [PMID 17174955]; ARMC5 (BioGRID) [PMID 35687106]; ARRB1 (IntAct/BioGRID) [PMID 17620599]; ASAH1 (IntAct) [PMID 17174955]; ASXL1 (BioGRID) [PMID 36180891]; ASXL2 (BioGRID) [PMID 36180891]; ASXL3 (BioGRID) [PMID 36180891]; ATAD3A (DIP) [PMID 21525932]; ATF1 (BioGRID) [PMID 25192599]; ATG16L1 (BioGRID) [PMID 30196744]; ATL3 (IntAct/BioGRID) [PMID 26496610]; ATP1A1 (BioGRID) [PMID 35681168]; ATP5F1B (IntAct/BioGRID) [PMID 17174955, 19688755, 22939629, 23260140, 24983503, 25416956 and 6 more]; ATP5F1C (IntAct/BioGRID/HPRD) [PMID 8065448, 19688755, 22939629, 23260140, 26344197, 27499296 and 1 more]; ATP5F1D (IntAct/BioGRID) [PMID 19688755, 22939629, 23260140, 26344197, 28514442, 33961781]; ATP5F1E (BioGRID) [PMID 27499296, 35831314].
ATP5F1A interacts with ATP5IF1 (BioGRID) [PMID 33961781, 35831314, 35895804]; ATP5ME (IntAct/BioGRID) [PMID 19688755, 26344197, 27499296, 33961781]; ATP5MF (IntAct/BioGRID) [PMID 19688755, 26344197]; ATP5MG (IntAct/BioGRID) [PMID 19688755, 23260140, 26344197, 31536960]; ATP5MK (BioGRID) [PMID 27499296]; ATP5PB (IntAct/BioGRID) [PMID 19688755, 23260140, 26186194, 26344197, 27499296, 28514442 and 2 more]; ATP5PD (IntAct/BioGRID) [PMID 19688755, 23260140, 26344197, 27499296, 31536960]; ATP5PF (IntAct/BioGRID) [PMID 19688755, 27499296, 30021884, 33961781]; ATP5PO (IntAct/BioGRID) [PMID 22939629, 23260140, 26344197, 27499296, 30021884, 31536960]; ATP6V0C (BioGRID) [PMID 33961781]; ATP6V0D1 (IntAct/BioGRID) [PMID 17174955, 26344197]; ATP6V1A (IntAct/BioGRID) [PMID 17174955, 22939629]; ATP6V1B2 (IntAct/BioGRID) [PMID 17174955, 22939629, 31536960]; ATPAF2 (IntAct/BioGRID) [PMID 11410595, 27499296]; ATXN3 (BioGRID) [PMID 30455355]; AURKB (BioGRID) [PMID 31586073]; AZU1 (IntAct) [PMID 17174955]; B4GALT3 (BioGRID) [PMID 33961781]; BACE1 (IntAct) [PMID 20354142]; BAP1 (BioGRID) [PMID 35446349]; BASP1 (BioGRID) [PMID 22939629, 35831314]; BCAP31 (BioGRID) [PMID 31536960]; BCKDHA (BioGRID) [PMID 27499296]; BGLT3 (BioGRID) [PMID 32347575]; BIRC3 (BioGRID) [PMID 30948266].
ATP5F1A interacts with BLK (IntAct/BioGRID) [PMID 25852190]; BLOC1S1 (IntAct) [PMID 22309213]; BMI1 (IntAct) [PMID 34316702]; BMPR1A (BioGRID) [PMID 27684187]; BRAF (BioGRID) [PMID 27684187]; BRD4 (BioGRID) [PMID 31239290]; BRD7 (BioGRID) [PMID 30940648]; BTF3 (BioGRID) [PMID 33644029]; BTK (IntAct/BioGRID) [PMID 21080425]; BTRC (BioGRID) [PMID 36199071, 37689310]; C1QBP (BioGRID) [PMID 27499296, 32877691]; C9orf78 (BioGRID) [PMID 35241646]; CA9 (BioGRID) [PMID 23181366]; CAND1 (IntAct/BioGRID) [PMID 21145461]; CANX (BioGRID) [PMID 31536960]; CAPN6 (IntAct) [PMID 17174955]; CAPZB (BioGRID) [PMID 35271311]; CAV2 (IntAct/BioGRID) [PMID 31980649]; CCDC8 (BioGRID) [PMID 24711643]; CCNF (BioGRID) [PMID 33729478, 36114006]; CCT4 (BioGRID) [PMID 35831314]; CD4 (IntAct/BioGRID) [PMID 15047060]; CD81 (BioGRID) [PMID 23463506]; CDC73 (BioGRID) [PMID 27462432]; CDK2 (BioGRID) [PMID 21319273].
ATP5F1A interacts with CDK7 (BioGRID) [PMID 36042349]; CDK9 (BioGRID) [PMID 26209609, 27684187]; CEP135 (IntAct) [PMID 35709258]; CEP350 (IntAct/BioGRID) [PMID 30021884]; CERS2 (BioGRID) [PMID 33961781]; CETN3 (BioGRID) [PMID 30251372]; CFTR (IntAct/BioGRID) [PMID 26618866, 29924966, 36012204]; CHCHD2 (BioGRID) [PMID 27499296]; CHD3 (BioGRID) [PMID 28977666]; CHD4 (BioGRID) [PMID 28977666]; CHMP4B (BioGRID) [PMID 31586073]; CIC (BioGRID) [PMID 29844126]; CIT (BioGRID) [PMID 31586073]; CKMT1A (IntAct) [PMID 17174955]; CKMT1B (IntAct) [PMID 17174955]; CLPP (BioGRID) [PMID 32628020]; CLPX (BioGRID) [PMID 27499296]; CMPK1 (BioGRID) [PMID 35831314]; CNDP2 (BioGRID) [PMID 35831314]; COIL (BioGRID) [PMID 34079125]; COL1A1 (IntAct) [PMID 26848503]; COP1 (BioGRID) [PMID 37689310]; COPS2 (BioGRID) [PMID 35831314]; COPS3 (BioGRID) [PMID 35831314]; COPS4 (BioGRID) [PMID 35831314].
ATP5F1A interacts with COPS5 (IntAct/BioGRID) [PMID 18850735, 35831314]; COPS6 (BioGRID) [PMID 35831314]; COPS7A (BioGRID) [PMID 35831314]; COPS7B (BioGRID) [PMID 35831314]; COPS8 (BioGRID) [PMID 35831314]; COX5A (BioGRID) [PMID 31536960]; COX5B (BioGRID) [PMID 31536960]; COX8A (BioGRID) [PMID 34079125]; CPOX (BioGRID) [PMID 35831314]; CRBN (BioGRID) [PMID 26990986]; CRY1 (BioGRID) [PMID 25756610]; CS (BioGRID) [PMID 34079125]; CSNK1A1 (BioGRID) [PMID 27684187]; CSNK2A1 (IntAct/BioGRID) [PMID 22113938]; CTCF (BioGRID) [PMID 30459231]; CTNNB1 (BioGRID) [PMID 27684187]; CTSB (BioGRID) [PMID 35831314]; CTSG (IntAct) [PMID 17174955]; CUL1 (IntAct/BioGRID) [PMID 21145461]; CUL3 (IntAct/BioGRID) [PMID 21145461, 35563538]; CUL5 (IntAct/BioGRID) [PMID 21145461]; CUL7 (BioGRID) [PMID 24711643]; CYB5R1 (BioGRID) [PMID 31536960]; CYB5R3 (BioGRID) [PMID 31536960]; CYC1 (BioGRID) [PMID 22939629].
ATP5F1A interacts with CYLD (BioGRID) [PMID 27591049, 31067453]; CYP11A1 (IntAct) [PMID 17174955]; CYP19A1 (IntAct) [PMID 17174955]; DCAF1 (BioGRID) [PMID 35831314]; DCAF12 (BioGRID) [PMID 37689310]; DCAF4 (BioGRID) [PMID 37689310]; DDAH1 (BioGRID) [PMID 27499296]; DDOST (IntAct) [PMID 17174955]; DDRGK1 (BioGRID) [PMID 32807901]; DDX24 (BioGRID) [PMID 35864588]; DDX39B (BioGRID) [PMID 27684187]; DDX3X (IntAct) [PMID 15047060]; DDX5 (IntAct) [PMID 15047060]; DHRS2 (IntAct) [PMID 15047060]; DLST (IntAct) [PMID 17174955]; DMAC2L (IntAct) [PMID 19688755]; DOCK7 (BioGRID) [PMID 35831314]; DTX3 (BioGRID) [PMID 33403043]; DVL2 (BioGRID) [PMID 36398662]; DYNLL1 (BioGRID) [PMID 35831314]; DYRK2 (IntAct) [PMID 32707033]; ECH1 (BioGRID) [PMID 27499296]; ECSIT (IntAct) [PMID 23260140]; ECT2 (BioGRID) [PMID 31586073]; EEF1A1 (BioGRID) [PMID 31536960].
ATP5F1A interacts with EEF1B2 (IntAct) [PMID 15047060]; EFTUD2 (BioGRID) [PMID 28515276]; EGFR (IntAct/BioGRID) [PMID 24189400, 24797263]; EGLN3 (BioGRID) [PMID 26972000]; EIF3B (IntAct) [PMID 15047060]; EIF3C (IntAct) [PMID 15047060]; EIF3D (IntAct) [PMID 15047060]; EIF3E (IntAct) [PMID 15047060]; EIF3I (IntAct) [PMID 15047060]; EIF3K (IntAct) [PMID 15047060]; EIF3M (IntAct) [PMID 15047060]; EIF4A1 (BioGRID) [PMID 22939629]; EIF4A2 (IntAct) [PMID 15047060]; EIF4B (BioGRID) [PMID 35831314]; ELAVL1 (BioGRID) [PMID 35831314]; EMC1 (BioGRID) [PMID 27342126]; EMC2 (BioGRID) [PMID 27342126]; ENO1 (IntAct) [PMID 15047060]; EPB41L2 (BioGRID) [PMID 35831314]; ERBB3 (BioGRID) [PMID 24189400]; ERG (BioGRID) [PMID 21575865]; ESR1 (IntAct/BioGRID) [PMID 31527615]; ESRRB (BioGRID) [PMID 24189400]; ETFA (BioGRID) [PMID 26344197, 27499296]; EZH2 (BioGRID) [PMID 36517590].
ATP5F1A interacts with F2RL1 (BioGRID) [PMID 33961781]; FAF1 (BioGRID) [PMID 28443643]; FANCD2 (BioGRID) [PMID 28687786, 31180492]; FARSB (IntAct) [PMID 15047060]; FASTKD3 (IntAct) [PMID 20869947]; FBP1 (BioGRID) [PMID 32041737, 35831314]; FBXO25 (BioGRID) [PMID 20473970]; FBXO42 (BioGRID) [PMID 36129980]; FBXO6 (BioGRID) [PMID 22268729]; FBXO7 (BioGRID) [PMID 27503909]; FBXW7 (BioGRID) [PMID 33658012]; FDX1 (BioGRID) [PMID 20547883]; FGD5 (BioGRID) [PMID 33762435]; FKBP9 (BioGRID) [PMID 31536960]; FLOT1 (IntAct/BioGRID) [PMID 22939629, 24983503]; FLOT2 (IntAct) [PMID 24983503]; FMC1 (BioGRID) [PMID 27499296]; FN1 (IntAct/BioGRID) [PMID 19738201]; FOXO1 (BioGRID) [PMID 36964488]; FOXRED1 (IntAct) [PMID 23260140]; FUS (BioGRID) [PMID 25192599]; G3BP1 (BioGRID) [PMID 26777405]; GABARAP (IntAct) [PMID 20562859]; GABARAPL1 (IntAct) [PMID 20562859]; GABARAPL2 (IntAct) [PMID 20562859].
ATP5F1A interacts with GAPDH (IntAct) [PMID 15047060, 17174955]; GATA4 (BioGRID) [PMID 35182466]; GATD3 (BioGRID) [PMID 32877691]; GBA1 (IntAct) [PMID 17174955]; GDF5-AS1 (IntAct/BioGRID) [PMID 30021884]; GJA1 (BioGRID) [PMID 35391932]; GLB1 (IntAct) [PMID 17174955]; GLP1R (IntAct/BioGRID) [PMID 30021884]; GLRX5 (BioGRID) [PMID 27499296]; GNAI2 (IntAct) [PMID 15047060]; GNB1 (BioGRID) [PMID 35831314]; GNB2 (BioGRID) [PMID 37689310]; GOLT1B (IntAct/BioGRID) [PMID 26496610]; GPR21 (BioGRID) [PMID 33961781]; GPR35 (BioGRID) [PMID 33961781]; GPS1 (BioGRID) [PMID 35831314]; GPX4 (BioGRID) [PMID 35831314]; GRB2 (IntAct/BioGRID) [PMID 12577067, 35831314]; GUSB (IntAct) [PMID 17174955]; H2BC10 (IntAct) [PMID 15047060]; H2BC4 (IntAct) [PMID 15047060]; H2BC6 (IntAct) [PMID 15047060]; H2BC7 (IntAct) [PMID 15047060]; H2BC8 (IntAct) [PMID 15047060]; H4C1 (BioGRID) [PMID 30804502].
ATP5F1A interacts with H4C11 (BioGRID) [PMID 30804502]; H4C12 (BioGRID) [PMID 30804502]; H4C13 (BioGRID) [PMID 30804502]; H4C14 (BioGRID) [PMID 30804502]; H4C15 (BioGRID) [PMID 30804502]; H4C16 (BioGRID) [PMID 30804502]; H4C2 (BioGRID) [PMID 30804502]; H4C3 (BioGRID) [PMID 30804502]; H4C4 (BioGRID) [PMID 30804502]; H4C5 (BioGRID) [PMID 30804502]; H4C6 (BioGRID) [PMID 30804502]; H4C8 (BioGRID) [PMID 30804502]; H4C9 (BioGRID) [PMID 30804502]; HADHA (BioGRID) [PMID 31536960]; HADHB (BioGRID) [PMID 31536960]; HAPSTR1 (BioGRID) [PMID 33660365]; HDAC4 (BioGRID) [PMID 27684187]; HDAC5 (BioGRID) [PMID 21081666]; HDAC6 (BioGRID) [PMID 26643866, 35676659]; HEXIM1 (BioGRID) [PMID 29845934]; HNRNPA0 (BioGRID) [PMID 35831314]; HNRNPA1 (IntAct/BioGRID) [PMID 15047060, 25324306]; HNRNPA2B1 (IntAct) [PMID 15047060]; HNRNPA3 (BioGRID) [PMID 35831314]; HNRNPD (IntAct) [PMID 15047060].
ATP5F1A interacts with HNRNPH1 (IntAct) [PMID 15047060]; HNRNPU (BioGRID) [PMID 26344197]; HPRT1 (BioGRID) [PMID 35831314]; HSD17B10 (BioGRID) [PMID 22496890]; HSF1 (BioGRID) [PMID 36339263]; HSP90AA1 (IntAct/BioGRID) [PMID 15047060, 26344197]; HSP90AB1 (IntAct/BioGRID) [PMID 15047060, 22939629, 26344197, 35831314]; HSPA1A (BioGRID) [PMID 22939629, 35831314]; HSPA1B (BioGRID) [PMID 22939629, 35831314]; HSPA1L (BioGRID) [PMID 22939629, 35831314]; HSPA2 (BioGRID) [PMID 35831314]; HSPA5 (IntAct/BioGRID) [PMID 17174955, 22939629, 31536960, 35831314, 36042349]; HSPA6 (BioGRID) [PMID 35831314]; HSPA7 (BioGRID) [PMID 22939629, 35831314]; HSPA8 (IntAct/BioGRID) [PMID 15047060, 27684187, 32687490]; HSPA9 (IntAct/BioGRID) [PMID 24983503, 31536960]; HSPB1 (BioGRID) [PMID 30669930, 35831314]; HSPB2 (IntAct/BioGRID) [PMID 26465331]; HSPD1 (IntAct/DIP/BioGRID) [PMID 15047060, 17174955, 21525932, 24983503, 35831314]; HTR1B (BioGRID) [PMID 33961781]; HTT (IntAct) [PMID 32814053]; HUWE1 (BioGRID) [PMID 25147182]; ICAM1 (BioGRID) [PMID 31536960]; IDE (BioGRID) [PMID 27499296]; IFI16 (BioGRID) [PMID 31665637].
ATP5F1A interacts with IFITM3 (IntAct/BioGRID) [PMID 30833792]; IGF1R (BioGRID) [PMID 27684187]; ILK (IntAct/BioGRID) [PMID 25852190]; IMMT (BioGRID) [PMID 27499296]; INSIG2 (BioGRID) [PMID 32322062]; IQCB1 (IntAct/BioGRID) [PMID 21565611]; ISG15 (BioGRID) [PMID 16009940, 33024031]; ITFG1 (BioGRID) [PMID 25437307]; JUN (IntAct) [PMID 25609649]; KAT6A (BioGRID) [PMID 36180891]; KATNB1 (BioGRID) [PMID 37689310]; KCTD9 (BioGRID) [PMID 36055981]; KDR (IntAct/BioGRID) [PMID 30021884]; KIAA1549 (BioGRID) [PMID 27684187]; KIF14 (BioGRID) [PMID 31586073]; KIF20A (BioGRID) [PMID 31586073]; KIF23 (BioGRID) [PMID 31586073]; KPNB1 (IntAct) [PMID 15047060]; KRAS (BioGRID) [PMID 27684187]; KRT17 (BioGRID) [PMID 29859926]; L1TD1 (IntAct) [PMID 25702638]; LARP7 (BioGRID) [PMID 29845934]; LCK (IntAct/BioGRID) [PMID 15047060, 31980649]; LGALS9 (BioGRID) [PMID 31995728]; LINC00941 (BioGRID) [PMID 35977942].
ATP5F1A interacts with LINC01554 (BioGRID) [PMID 30809309]; LMAN1 (BioGRID) [PMID 26344197]; LOXL2 (BioGRID) [PMID 31409639]; LRPPRC (IntAct) [PMID 15047060]; LRRC59 (BioGRID) [PMID 31536960]; LRRK2 (IntAct) [PMID 24725412, 31046837]; MAD2L2 (BioGRID) [PMID 30154076]; MAGEA3 (BioGRID) [PMID 31267705]; MALAT1 (BioGRID) [PMID 28973437]; MAOA (IntAct) [PMID 17174955]; MAP1LC3A (IntAct) [PMID 20562859]; MAP1LC3B (IntAct) [PMID 20562859]; MAP2K1 (BioGRID) [PMID 27684187]; MAP2K5 (IntAct/BioGRID) [PMID 31980649]; MAP3K14 (IntAct) [PMID 14743216]; MAP3K3 (IntAct) [PMID 14743216]; MAPK13 (IntAct) [PMID 19135240]; MAPK6 (IntAct/BioGRID) [PMID 26972000]; MAPK7 (BioGRID) [PMID 23428871]; MAPT (IntAct) [PMID 35063084]; MATR3 (BioGRID) [PMID 26344197]; MBOAT1 (IntAct/BioGRID) [PMID 26496610]; MCM2 (BioGRID) [PMID 25963833]; MCM5 (BioGRID) [PMID 25963833]; MDH2 (IntAct/BioGRID) [PMID 22939629, 30021884].
ATP5F1A interacts with MED12 (BioGRID) [PMID 27684187]; MEPCE (BioGRID) [PMID 29845934]; METTL14 (IntAct/BioGRID) [PMID 29507755]; METTL3 (IntAct/BioGRID) [PMID 29507755]; MLH1 (BioGRID) [PMID 17148452]; MME (IntAct) [PMID 15047060]; MOV10 (BioGRID) [PMID 22658674]; MPO (IntAct) [PMID 17174955]; MRPL46 (BioGRID) [PMID 27499296]; MRPL58 (IntAct/BioGRID) [PMID 20186120]; MT-ATP6 (IntAct) [PMID 23260140]; MTCH1 (BioGRID) [PMID 26344197]; MTCH2 (BioGRID) [PMID 26344197]; MYC (BioGRID) [PMID 29467282, 36424410]; MYCN (BioGRID) [PMID 35013218]; MYH9 (BioGRID) [PMID 22939629, 35831314]; MYL12A (IntAct) [PMID 15047060]; MYL6 (IntAct) [PMID 15047060]; NAA40 (BioGRID) [PMID 33916271]; NCAPD3 (IntAct) [PMID 29028794]; NCBP1 (IntAct) [PMID 32960270]; NCDN (BioGRID) [PMID 28561026]; NCKIPSD (BioGRID) [PMID 35831314]; NCL (IntAct) [PMID 15047060]; NCSTN (IntAct/BioGRID) [PMID 26496610].
ATP5F1A interacts with NDN (IntAct/BioGRID) [PMID 32529326]; NDUFAB1 (BioGRID) [PMID 27499296]; NDUFB10 (BioGRID) [PMID 31536960]; NDUFS4 (BioGRID) [PMID 26344197]; NEK4 (IntAct/BioGRID) [PMID 25798074]; NFKB1 (IntAct) [PMID 25609649]; NGB (BioGRID) [PMID 31405213]; NHERF1 (BioGRID) [PMID 35831314]; NIPSNAP1 (BioGRID) [PMID 31536960]; NLRP7 (BioGRID) [PMID 33838681]; NPM1 (IntAct/BioGRID) [PMID 15047060, 23402259]; NPSR1 (IntAct/BioGRID) [PMID 28298427]; NR2C2 (BioGRID) [PMID 30463901]; NR3C1 (BioGRID) [PMID 35124280]; NRDC (BioGRID) [PMID 27499296]; NTRK1 (BioGRID) [PMID 25921289]; NTSR1 (BioGRID) [PMID 33961781]; NUDCD2 (BioGRID) [PMID 32665550]; NXF1 (BioGRID) [PMID 22658674]; OBSL1 (BioGRID) [PMID 24711643]; OGDH (BioGRID) [PMID 31536960]; OGT (BioGRID) [PMID 32994395]; OPA3 (BioGRID) [PMID 27499296]; OPRL1 (BioGRID) [PMID 33961781]; OPTN (BioGRID) [PMID 33545068].
ATP5F1A interacts with OTUB1 (IntAct) [PMID 26752685]; P2RY1 (BioGRID) [PMID 33961781]; P2RY6 (IntAct/BioGRID) [PMID 30833792]; P4HB (BioGRID) [PMID 22939629, 31536960]; PABPC1 (BioGRID) [PMID 22939629]; PAFAH1B1 (BioGRID) [PMID 37689310]; PALM2AKAP2 (IntAct/BioGRID) [PMID 30021884]; PAM16 (BioGRID) [PMID 31536960]; PAN2 (BioGRID) [PMID 23398456]; PAPSS2 (BioGRID) [PMID 35831314]; PARP1 (BioGRID) [PMID 24140708]; PCBP2 (BioGRID) [PMID 35831314]; PDHA1 (BioGRID) [PMID 31536960, 34079125]; PDHB (BioGRID) [PMID 31536960]; PFKL (BioGRID) [PMID 35831314]; PGK1 (BioGRID) [PMID 22939629]; PHB1 (IntAct/BioGRID) [PMID 15047060, 24983503, 27025967, 31536960]; PHB2 (BioGRID) [PMID 31536960]; PHGDH (BioGRID) [PMID 35271311, 36147463]; PIH1D1 (BioGRID) [PMID 28515276]; PILRB (BioGRID) [PMID 33961781]; PINK1 (BioGRID) [PMID 31300519]; PLCG1 (BioGRID) [PMID 35831314]; PLEKHA4 (BioGRID) [PMID 31091453]; PLK1 (BioGRID) [PMID 26291670].
ATP5F1A interacts with PLOD2 (BioGRID) [PMID 35831314]; PMPCA (BioGRID) [PMID 27499296]; PMPCB (BioGRID) [PMID 27499296]; POLDIP2 (BioGRID) [PMID 27499296]; POU5F1 (BioGRID) [PMID 26687479]; PPA1 (BioGRID) [PMID 35831314]; PPT1 (BioGRID) [PMID 25865307, 26217791]; PRC1 (BioGRID) [PMID 31586073]; PRDX3 (BioGRID) [PMID 31536960]; PRKN (BioGRID) [PMID 24244333, 32929329, 35256949, 35509820]; PRMT1 (BioGRID) [PMID 34728620]; PRNP (IntAct/BioGRID) [PMID 29791485]; PRPF8 (BioGRID) [PMID 28515276]; PRTN3 (IntAct) [PMID 17174955]; PSMA3 (BioGRID) [PMID 30009671]; PSMB10 (BioGRID) [PMID 35271311]; PSMD14 (BioGRID) [PMID 30745168]; PSMD4 (BioGRID) [PMID 12601813]; PTBP1 (BioGRID) [PMID 26344197]; PTEN (BioGRID) [PMID 26561776]; PTPN11 (BioGRID) [PMID 35831314]; PTPN18 (IntAct/BioGRID) [PMID 27880917]; PTPRF (BioGRID) [PMID 25458010]; PXN (BioGRID) [PMID 35831314]; RAB11A (BioGRID) [PMID 31536960].
ATP5F1A interacts with RAB1A (BioGRID) [PMID 31536960]; RAB7A (BioGRID) [PMID 31536960]; RACK1 (IntAct) [PMID 15047060]; RAF1 (IntAct/BioGRID) [PMID 36244648, 37045861]; RAN (IntAct) [PMID 15047060]; RARA (BioGRID) [PMID 23402259]; RARS1 (BioGRID) [PMID 35831314]; RBM39 (BioGRID) [PMID 28302793]; RC3H1 (BioGRID) [PMID 26170170, 30209976]; RC3H2 (BioGRID) [PMID 30209976]; RCN2 (BioGRID) [PMID 31536960]; RECQL4 (BioGRID) [PMID 29229926]; RELA (IntAct) [PMID 14743216]; RER1 (BioGRID) [PMID 26344197]; RETREG2 (IntAct/BioGRID) [PMID 26496610]; RIN3 (IntAct/BioGRID) [PMID 32552912]; RIOK1 (BioGRID) [PMID 21081503]; RIPK4 (BioGRID) [PMID 29435596]; RNF113A (BioGRID) [PMID 35819319]; RNF146 (BioGRID) [PMID 21825151]; RNF8 (BioGRID) [PMID 35831895]; RNH1 (IntAct) [PMID 21276451]; RPL11 (IntAct) [PMID 15047060]; RPL18 (IntAct/BioGRID) [PMID 15047060, 22939629]; RPL22 (IntAct) [PMID 15047060].
ATP5F1A interacts with RPL7 (IntAct) [PMID 15047060]; RPL7A (IntAct) [PMID 15047060]; RPLP0 (IntAct) [PMID 15047060]; RPLP1 (IntAct) [PMID 15047060]; RPN1 (BioGRID) [PMID 26344197]; RPN2 (BioGRID) [PMID 22939629]; RPS10 (IntAct) [PMID 15047060]; RPS12 (IntAct) [PMID 15047060]; RPS13 (IntAct) [PMID 15047060]; RPS15A (BioGRID) [PMID 22939629]; RPS18 (IntAct) [PMID 15047060]; RPS19 (IntAct) [PMID 15047060]; RPS24 (IntAct) [PMID 15047060]; RPS3 (BioGRID) [PMID 22939629]; RPS3A (IntAct) [PMID 15047060]; RPS4X (IntAct) [PMID 15047060]; RPS6KB2 (IntAct/BioGRID) [PMID 21988832, 25324306]; RPS7 (IntAct) [PMID 15047060]; RPS8 (IntAct) [PMID 15047060]; RPS9 (IntAct) [PMID 15047060]; RPSA (IntAct) [PMID 15047060]; RRBP1 (BioGRID) [PMID 35831314]; RUFY1 (BioGRID) [PMID 36282215]; SCARB2 (IntAct) [PMID 17174955]; SCCPDH (BioGRID) [PMID 31536960].
ATP5F1A interacts with SCGN (BioGRID) [PMID 21528130]; SCN2A (IntAct/BioGRID) [PMID 30021884]; SDHA (IntAct) [PMID 24983503]; SDHB (IntAct) [PMID 24983503]; SDHC (IntAct) [PMID 24983503]; SDHD (IntAct) [PMID 24983503]; SERBP1 (BioGRID) [PMID 22939629]; SFXN1 (BioGRID) [PMID 27499296, 31536960]; SH3KBP1 (BioGRID) [PMID 19531213]; SHBG (BIND/BioGRID/HPRD) [PMID 15862967]; SINHCAF (BioGRID) [PMID 22865885]; SIRT3 (IntAct/BioGRID) [PMID 19343720, 31108370]; SKI (BioGRID) [PMID 25670202]; SLC15A3 (IntAct/BioGRID) [PMID 30833792]; SLC16A11 (IntAct) [PMID 28666119]; SLC25A24 (BioGRID) [PMID 31536960]; SLC25A3 (BioGRID) [PMID 31536960]; SLC25A4 (BioGRID) [PMID 31536960]; SLC25A5 (IntAct/DIP) [PMID 17174955, 21525932, 24983503]; SLC25A6 (IntAct) [PMID 17174955]; SLC33A1 (IntAct/BioGRID) [PMID 26496610]; SLCO1B1 (HPRD) [PMID 11410595]; SMARCB1 (IntAct/BioGRID) [PMID 27229929]; SMU1 (BioGRID) [PMID 37689310]; SNAI1 (BioGRID) [PMID 29331416].
ATP5F1A interacts with SNAP25 (IntAct) [PMID 30610939]; SNX31 (IntAct/BioGRID) [PMID 30021884]; SOX2 (IntAct/BioGRID) [PMID 23667531]; SPRTN (BioGRID) [PMID 23254330, 33567341]; SQSTM1 (BioGRID) [PMID 30581152]; SSB (BioGRID) [PMID 35831314]; SSBP1 (BioGRID) [PMID 35831314]; SSR4 (BioGRID) [PMID 26344197]; SSRP1 (IntAct) [PMID 15047060]; STAU1 (BioGRID) [PMID 23125841, 30948266]; STOML2 (BioGRID) [PMID 22939629, 31536960]; STS (IntAct) [PMID 17174955]; SYVN1 (BioGRID) [PMID 32888949]; TACR1 (BioGRID) [PMID 33961781]; TAF1 (BIND) [PMID 12808131]; TANK (IntAct/BioGRID) [PMID 30561431]; TARDBP (BioGRID) [PMID 20020773]; TAS2R19 (BioGRID) [PMID 33961781]; TBK1 (IntAct) [PMID 14743216]; TBX5 (BioGRID) [PMID 35182466]; TFAP2A (IntAct) [PMID 24835590]; TFCP2 (BioGRID) [PMID 31501420]; TGFB1 (BioGRID) [PMID 27684187]; TGM2 (BioGRID) [PMID 30590033]; TLE2 (BioGRID) [PMID 37689310].
ATP5F1A interacts with TMEM63B (IntAct/BioGRID) [PMID 26496610]; TNFRSF1A (IntAct) [PMID 14743216]; TNFRSF1B (IntAct) [PMID 14743216]; TNK2 (BioGRID) [PMID 35895804]; TNPO1 (IntAct) [PMID 15047060]; TP53 (BioGRID) [PMID 23443559]; TP63 (IntAct/BioGRID) [PMID 20085233]; TPP1 (IntAct) [PMID 17174955]; TPT1 (IntAct) [PMID 27607350]; TRAP1 (BioGRID) [PMID 34079125]; TRIM23 (BioGRID) [PMID 35844135]; TRIM25 (BioGRID) [PMID 35831314]; TRIM28 (BioGRID) [PMID 29955894]; TRIM31 (BioGRID) [PMID 34650049]; TRIM37 (BioGRID) [PMID 33194618]; TRIM6 (BioGRID) [PMID 31992359]; TRIM67 (BioGRID) [PMID 36215168]; TRIP4 (BioGRID) [PMID 27684187]; TSPO (BioGRID) [PMID 26344197]; TUBA1A (IntAct) [PMID 15047060]; TUBA1C (IntAct/BioGRID) [PMID 26496610]; TUBB (IntAct) [PMID 15047060]; TUFM (IntAct) [PMID 24983503]; UBB (IntAct) [PMID 15047060]; UBC (BioGRID) [PMID 16196087].
ATP5F1A interacts with UBE2M (BioGRID) [PMID 28581483]; UBE3C (BioGRID) [PMID 30503554]; UBL4A (BioGRID) [PMID 23246001]; UBQLN2 (BioGRID) [PMID 30442662]; UFL1 (BioGRID) [PMID 32807901]; UNC93B1 (IntAct/BioGRID) [PMID 30833792]; UNK (BioGRID) [PMID 25737280]; UQCRB (BioGRID) [PMID 31536960]; UQCRC1 (BioGRID) [PMID 31536960]; UQCRC2 (BioGRID) [PMID 26344197, 31536960]; USP11 (BioGRID) [PMID 33567341]; USP15 (BioGRID) [PMID 31952546]; USP2 (BioGRID) [PMID 33074477]; VAV1 (IntAct/BioGRID) [PMID 31980649]; VCAM1 (IntAct/BioGRID) [PMID 19738201, 22623428]; VCP (BioGRID) [PMID 35562734]; VDAC1 (IntAct/BioGRID) [PMID 15047060, 17174955, 23260140, 26344197]; VDAC2 (IntAct/BioGRID) [PMID 15047060, 23260140, 26344197]; VDAC3 (IntAct/BioGRID) [PMID 15047060, 23260140, 26344197]; VIM (IntAct) [PMID 15047060]; VIPR1 (BioGRID) [PMID 33961781]; VIPR2 (IntAct/BioGRID) [PMID 28514442, 33961781]; VIRMA (BioGRID) [PMID 29507755]; WARS1 (BioGRID) [PMID 35831314]; WDR5 (BioGRID) [PMID 33022573, 37689310].
ATP5F1A interacts with WDR6 (BioGRID) [PMID 35831314]; WDR76 (BioGRID) [PMID 31353912]; WWP2 (BioGRID) [PMID 25071155]; XRCC3 (IntAct/BioGRID) [PMID 26496610]; YAP1 (BioGRID) [PMID 31501420]; YBX1 (IntAct) [PMID 15047060, 25497084]; YIPF5 (IntAct/BioGRID) [PMID 26496610]; YME1L1 (BioGRID) [PMID 26344197]; YWHAB (IntAct/BioGRID/HPRD) [PMID 15324660]; YWHAE (BioGRID) [PMID 20462248]; YWHAG (IntAct/BioGRID/HPRD) [PMID 15324660]; YWHAQ (BioGRID) [PMID 15161933, 20618440]; YWHAZ (IntAct/BioGRID/HPRD) [PMID 15161933, 15324660, 20618440]; ZBTB18 (IntAct) [PMID 35800763]; ZC3H18 (BioGRID) [PMID 29298432]; ZFYVE27 (IntAct/BioGRID) [PMID 28514442, 33961781]; ZNF598 (BioGRID) [PMID 28685749]; ZNF746 (BioGRID) [PMID 25315684]; ZRANB1 (BioGRID) [PMID 35944360].
ATP5F1A is in a complex with ATP5F1B (IntAct/CORUM) [PMID 12110673, 14681455, 25938092, 26297831]; ATP5F1C (IntAct/CORUM) [PMID 12110673, 14681455, 25938092, 26297831]; ATP5F1D (IntAct/CORUM) [PMID 12110673, 14681455, 25938092, 26297831]; ATP5F1E (IntAct/CORUM) [PMID 12110673, 14681455, 25938092, 26297831]; ATP5F1EP2 (IntAct) [PMID 14681455, 25938092, 26297831]; ATP5IF1 (CORUM) [PMID 12110673]; ATP5MC1 (IntAct/CORUM) [PMID 12110673, 14681455, 25938092, 26297831]; ATP5MC2 (IntAct) [PMID 14681455, 25938092, 26297831]; ATP5MC3 (IntAct) [PMID 14681455, 25938092, 26297831]; ATP5ME (IntAct/CORUM) [PMID 12110673, 14681455, 25938092, 26297831]; ATP5MF (IntAct/CORUM) [PMID 12110673, 14681455, 25938092, 26297831]; ATP5MG (IntAct/CORUM) [PMID 12110673, 14681455, 25938092, 26297831]; ATP5MGL (IntAct) [PMID 14681455, 25938092, 26297831]; ATP5MJ (IntAct) [PMID 14681455, 25938092, 26297831]; ATP5MK (IntAct) [PMID 14681455, 25938092, 26297831]; ATP5PB (IntAct/CORUM) [PMID 12110673, 14681455, 25938092, 26297831]; ATP5PD (IntAct/CORUM) [PMID 12110673, 14681455, 25938092, 26297831]; ATP5PF (IntAct/CORUM) [PMID 12110673, 14681455, 25938092, 26297831]; ATP5PO (IntAct/CORUM) [PMID 12110673, 14681455, 25938092, 26297831]; MT-ATP6 (IntAct/CORUM) [PMID 12110673, 14681455, 25938092, 26297831]; MT-ATP8 (IntAct/CORUM) [PMID 12110673, 14681455, 25938092, 26297831].